microRNA set: insulin-like growth factor binding protein complex (GO:0016942)
Species: Homo sapiens
Database: miEAA, GO Annotations indirect mature

microRNAs (236):
hsa-miR-4328, hsa-miR-324-3p, hsa-miR-548l, hsa-miR-4273, hsa-miR-6788-5p, hsa-miR-1270, hsa-miR-4295, hsa-miR-6765-5p, hsa-miR-4264, hsa-miR-98-5p, hsa-miR-485-5p, hsa-miR-148a-3p, hsa-miR-3190-3p, hsa-miR-1913, hsa-miR-7-5p, hsa-miR-7977, hsa-miR-204-5p, hsa-miR-1-3p, hsa-miR-510-3p, hsa-miR-193b-3p, hsa-miR-3929, hsa-miR-6086, hsa-miR-3124-3p, hsa-miR-3922-3p, hsa-miR-199a-3p,
hsa-miR-4644, hsa-miR-4728-5p, hsa-miR-6134, hsa-miR-584-5p, hsa-miR-301a-3p, hsa-miR-214-5p, hsa-miR-6771-3p, hsa-miR-3125, hsa-miR-4755-5p, hsa-miR-7106-5p, hsa-miR-6507-5p, hsa-miR-3689b-3p, hsa-miR-380-5p, hsa-miR-450a-1-3p, hsa-miR-211-3p, hsa-miR-548f-3p, hsa-miR-6785-5p, hsa-miR-769-3p, hsa-miR-4478, hsa-miR-30b-3p, hsa-let-7i-5p, hsa-miR-3197, hsa-miR-764, hsa-miR-6077, hsa-miR-3119,
hsa-miR-186-5p, hsa-miR-5580-3p, hsa-miR-548a-3p, hsa-miR-4708-5p, hsa-miR-190a-5p, hsa-miR-4711-3p, hsa-miR-375-3p, hsa-miR-3666, hsa-miR-18b-3p, hsa-miR-18a-3p, hsa-miR-4773, hsa-miR-17-5p, hsa-miR-6847-3p, hsa-miR-4306, hsa-miR-4649-3p, hsa-miR-342-3p, hsa-miR-483-3p, hsa-miR-505-3p, hsa-miR-5705, hsa-miR-548ap-3p, hsa-miR-6088, hsa-miR-5000-5p, hsa-miR-3934-5p, hsa-miR-665, hsa-miR-301b-3p,
hsa-miR-1252-3p, hsa-miR-145-5p, hsa-miR-331-3p, hsa-miR-4495, hsa-miR-377-5p, hsa-miR-4733-3p, hsa-miR-185-5p, hsa-miR-3150b-3p, hsa-miR-27a-3p, hsa-miR-6883-5p, hsa-miR-653-5p, hsa-miR-26a-5p, hsa-miR-130a-3p, hsa-miR-548aa, hsa-miR-4446-5p, hsa-miR-6884-5p, hsa-miR-548ar-3p, hsa-miR-3689a-3p, hsa-miR-130b-3p, hsa-miR-4758-5p, hsa-miR-24-3p, hsa-miR-3916, hsa-miR-7159-5p, hsa-miR-195-3p, hsa-miR-3157-3p,
hsa-miR-148b-3p, hsa-miR-6859-5p, hsa-miR-6806-3p, hsa-miR-6514-3p, hsa-miR-6499-3p, hsa-miR-4268, hsa-miR-323b-3p, hsa-miR-26b-5p, hsa-miR-143-3p, hsa-miR-532-5p, hsa-miR-4434, hsa-miR-4726-3p, hsa-miR-6779-5p, hsa-miR-28-5p, hsa-miR-203a-3p, hsa-miR-4516, hsa-miR-297, hsa-miR-3646, hsa-miR-6516-5p, hsa-miR-411-3p, hsa-miR-193a-3p, hsa-miR-3915, hsa-miR-6830-3p, hsa-miR-4797-3p, hsa-miR-759,
hsa-miR-548t-5p, hsa-miR-4662a-3p, hsa-miR-7156-5p, hsa-miR-30c-1-3p, hsa-miR-129-5p, hsa-miR-6513-5p, hsa-miR-4307, hsa-miR-380-3p, hsa-miR-548az-3p, hsa-miR-4633-5p, hsa-miR-501-5p, hsa-miR-5190, hsa-miR-454-3p, hsa-miR-6739-3p, hsa-miR-6840-3p, hsa-miR-3913-5p, hsa-miR-7847-3p, hsa-miR-4784, hsa-miR-190b-5p, hsa-miR-623, hsa-miR-6867-5p, hsa-miR-7160-5p, hsa-miR-450b-3p, hsa-miR-223-5p, hsa-miR-6780a-5p,
hsa-miR-616-3p, hsa-miR-3928-3p, hsa-miR-4284, hsa-miR-10a-3p, hsa-miR-3176, hsa-miR-1273h-5p, hsa-miR-421, hsa-miR-379-3p, hsa-miR-371b-3p, hsa-miR-545-5p, hsa-miR-6811-3p, hsa-miR-574-5p, hsa-miR-152-3p, hsa-miR-625-3p, hsa-miR-4689, hsa-miR-302a-5p, hsa-miR-6728-5p, hsa-miR-3122, hsa-miR-3925-5p, hsa-miR-128-3p, hsa-miR-16-2-3p, hsa-miR-1229-3p, hsa-miR-6083, hsa-miR-5006-3p, hsa-miR-5582-3p,
hsa-miR-5089-5p, hsa-miR-3689d, hsa-miR-4796-3p, hsa-miR-5579-5p, hsa-miR-29a-3p, hsa-miR-197-5p, hsa-miR-106a-3p, hsa-miR-125a-3p, hsa-miR-4748, hsa-miR-197-3p, hsa-miR-124-3p, hsa-miR-5011-5p, hsa-miR-140-5p, hsa-miR-455-3p, hsa-miR-149-3p, hsa-miR-5703, hsa-miR-299-3p, hsa-miR-1224-5p, hsa-miR-6858-5p, hsa-miR-5571-5p, hsa-miR-211-5p, hsa-miR-887-5p, hsa-miR-4719, hsa-miR-1305, hsa-miR-133a-3p,
hsa-miR-539-5p, hsa-miR-6880-5p, hsa-miR-210-3p, hsa-miR-4531, hsa-miR-18b-5p, hsa-miR-563, hsa-miR-603, hsa-miR-567, hsa-miR-583, hsa-miR-6882-5p, hsa-miR-6740-5p, hsa-miR-4753-3p, hsa-miR-1264, hsa-miR-587, hsa-miR-892b, hsa-miR-1238-5p, hsa-miR-548t-3p, hsa-let-7e-5p, hsa-miR-130b-5p, hsa-miR-548e-3p, hsa-miR-3928-5p, hsa-miR-190a-3p, hsa-miR-1909-5p, hsa-miR-1226-3p, hsa-miR-1277-5p,
hsa-miR-3065-5p, hsa-miR-576-5p, hsa-miR-3613-3p, hsa-miR-30c-2-3p, hsa-miR-4770, hsa-miR-6799-5p, hsa-miR-6851-5p, hsa-miR-4797-5p, hsa-miR-4464, hsa-miR-3689c, hsa-miR-548az-5p
